Organism: Homo sapiens
Source: miEAA, GO Annotations mature

microRNAs (2):
hsa-miR-133a-3p, hsa-miR-146a-5p

microRNA set: cellular response to cytokine stimulus (GO:0071345)
